# Partial atrioventricular septal defect without ventricular hypoplasia

Organism: Homo sapiens
Source: Orphanet rare diseases and associated genes

Associated genes (1):
- CRELD1 (CRELD disulfide isomerase 1): disease-causing germline mutation(s) (loss of function), PMID:12632326 PMID:15096951 PMID:21080147

Identifier: ORPHA:576235
Parent terms: is a Partial atrioventricular septal defect
